GAD Gene-Disease Associations
Organism: Homo sapiens
Source: Harmonizome
Gene-disease associations curated from genetic association studies

CAT, GPX1 (carcinoma, basal cell; carcinoma, squamous cell; melanoma; skin basal cell carcinoma; skin neoplasms; squamous cell carcinoma; sunburn; disease cluster belonging to disease group cancer (Genetic Association Database))
APOE (brain ischemia; carotid artery diseases; stroke; disease cluster belonging to disease group cardiovascular (Genetic Association Database))
OAZ1, ODC1 (cardiovascular diseases; carotid artery diseases; coronary disease; coronary heart disease; coronary restenosis; disease cluster belonging to disease group cardiovascular (Genetic Association Database))
BRCA1, BRCA2 (breast neoplasms; fallopian tube neoplasms; mammary neoplasms; ovarian neoplasm; ovarian neoplasms; peritoneal neoplasms; disease cluster belonging to disease group cancer (Genetic Association Database))
NOS3 (stroke, lacunar; leukoencephalopathy; disease cluster belonging to disease group cardiovascular (Genetic Association Database))
CYP27B1, CYP2R1 (diabetes, gestational; vitamin d deficiency; disease cluster belonging to disease group unknown (Genetic Association Database))
TP53 (neoplasms; precancerous conditions; disease cluster belonging to disease group cancer (Genetic Association Database))
COL7A1 (dystrophic epidermolysis bullosa)
FCGR3A, VDR (periodontitis, early-onset; disease cluster belonging to disease group immune (Genetic Association Database))
ACE, APOE (brain ischemia; intracranial arteriosclerosis; disease cluster belonging to disease group cardiovascular (Genetic Association Database))
TP53 (breast neoplasms; cervical neoplasm; esophageal neoplasms; mammary neoplasms; oesophageal neoplasm; uterine cervical neoplasms; disease cluster belonging to disease group cancer (Genetic Association Database))
TNF, VEGFA (duodenal ulcer; stomach ulcer; disease cluster belonging to disease group unknown (Genetic Association Database))
OPA1 (optic atrophy, autosomal dominant; optic atrophy, hereditary, leber; disease cluster belonging to disease group vision (Genetic Association Database))
MYC (colorectal carcinomas; disease cluster belonging to disease group cancer (Genetic Association Database))
SLC6A4 (impulsive trait; disease cluster belonging to disease group psych (Genetic Association Database))
NF1 (neurofibromatosis 1; von recklinghausen disease; disease cluster belonging to disease group developmental (Genetic Association Database))
HLA-DRB1, MICA (arthritis, rheumatoid; rheumatoid arthritis; rheumatoid spondylitis; spondylitis, ankylosing; disease cluster belonging to disease group immune (Genetic Association Database))
CYP2D6 (cardiovascular diseases; kidney diseases; disease cluster belonging to disease group cardiovascular (Genetic Association Database))
HLA-A, HLA-B (leukemia-lymphoma, adult t-cell; t-cell leukemia, adult; disease cluster belonging to disease group cancer (Genetic Association Database))
KRAS (adenocarcinoma; carcinoma, pancreatic ductal; common bile duct neoplasms; pancreatic neoplasms; disease cluster belonging to disease group cancer (Genetic Association Database))
CCL2, CCL5 (chronic renal failure; diabetes mellitus type ii; diabetes mellitus, type 2; kidney failure, chronic; disease cluster belonging to disease group unknown (Genetic Association Database))
DNMT3B (leukemia, adult acute; disease cluster belonging to disease group cancer (Genetic Association Database))
R3HCC1, SHBG (hyperandrogenism; polycystic ovarian syndrome; polycystic ovary syndrome; puberty, precocious; disease cluster belonging to disease group metabolic (Genetic Association Database))
PTGS2 (myocardial infarct; stroke, atherothrombotic; disease cluster belonging to disease group cardiovascular (Genetic Association Database))
ADIPOQ, CDKN2A, CDKN2B, IGF2BP2, UCP2 (diabetes mellitus type ii; diabetes mellitus, type 2; glucose metabolism disorders; disease cluster belonging to disease group metabolic (Genetic Association Database))
ACE, F2, F5, F7, IL10, MTHFR (thromboembolism; venous thrombosis; disease cluster belonging to disease group cardiovascular (Genetic Association Database))
HLA-C, SLC12A8, SLC14A1 (psoriasis vulgaris; disease cluster belonging to disease group immune (Genetic Association Database))
TP53 (lymphoma, large b-cell, diffuse; lymphoma, large-cell, diffuse; lymphoma, non-hodgkin; lymphoma, non-hodgkin's; disease cluster belonging to disease group cancer (Genetic Association Database))
ACE (chronic kidney insufficiency; hypertension, renal; proteinuria; renal hypertension; renal insufficiency, chronic; disease cluster belonging to disease group unknown (Genetic Association Database))
ITGB3 (fibrinogen; platelet aggregability; disease cluster belonging to disease group metabolic (Genetic Association Database))
